# Tyrosinase family (TYR)

Organism: Homo sapiens
Source: HGNC gene groups

The three protein-coding members of the tyrosinase family play a crucial role in determining melanin production and coloration of animal pigment cells. These proteins are anchored to the melanosomal membrane through a C-terminal fragment. They share approximately 40% amino acid identity and the same structural features, including a signal peptide, a Cys-rich domain, two metal binding sites and a transmembrane domain. Tyrosinase (TYR) catalyzes the first two steps of the Raper–Mason pathway, the hydroxylation of l-tyrosine to l-DOPA and the subsequent oxidation of l-DOPA to l-dopaquinone. The first activity is called tyrosine hydroxylase, and the second one o-diphenol oxidase, catechol oxidase or DOPA oxidase. Dopachrome tautomerase (DCT, previously TYRP2) catalyzes the conversion of dopachrome to 5,6-dihydroxyindole-2-carboxylic acid (DHICA). TYRP1 is abundant in melanocytes and mutations can result in oculocutaneous albinism type 3 (OCA3) but the precise role of TYRP1 in human melanogenesis remains unclear. References: PMID:29473882.

Members (4):
DCT TYR TYRL TYRP1

Identifier: HGNC group 3506
